# heart valve development

Organism: Mus musculus
Source: Gene Ontology annotations
Aspect: biological process
Evidence codes: IGI genetic interaction; IMP mutant phenotype

The progression of a heart valve over time, from its formation to the mature structure. A heart valve is a structure that restricts the flow of blood to different regions of the heart and forms from an endocardial cushion.

Genes annotated directly (13):
- Nfatc1 (nuclear factor of activated T cells, cytoplasmic, calcineurin dependent 1): involved in, IMP (occurs in secondary heart field) PMID:22300732
- Mdm4 (MDM4 regulator of p53): acts upstream of or within, IGI with Mdm2 PMID:22821713
- Zbtb14 (zinc finger and BTB domain containing 14): acts upstream of or within, IMP PMID:25807483
- Pcdha9 (protocadherin alpha 9): acts upstream of or within, IMP PMID:34888534
- Smad6 (SMAD family member 6): acts upstream of or within, IMP PMID:25807483
- Hectd1 (HECT domain E3 ubiquitin protein ligase 1): acts upstream of or within, IMP PMID:25807483
- Sox9 (SRY (sex determining region Y)-box 9): involved in, IMP PMID:20056916
- Pde2a (phosphodiesterase 2A, cGMP-stimulated): acts upstream of or within, IMP PMID:25807483
- Matr3 (matrin 3): acts upstream of or within, IMP PMID:25574029
- Prdm1 (PR domain containing 1, with ZNF domain): acts upstream of or within, IMP PMID:25807483
- Naglu (alpha-N-acetylglucosaminidase (Sanfilippo disease IIIB)): acts upstream of or within, IMP PMID:26147524
- Mdm2 (MDM2 proto-oncogene): acts upstream of or within, IGI with Mdm4 PMID:22821713
- Shox2 (SHOX homeobox 2): acts upstream of or within, IMP (results in development of right atrium venous valve) PMID:17372176

Further genes annotated to more specific terms (58):
Tnfrsf1a, Robo2, Notch1, Tgfbr2, Slit2, Hey1, Adamts5, Tnfrsf1b, Gata3, Stra6, Hey2, Acvr1, Bmp4, Smad2, Heyl, Aplnr, Twist1, Sox4, Tgfb1, Tbx20, Gata5, Bmp2, Scx, Gja5, Smad4,
Eln, Bmpr1a, Bmpr2, Adamts19, Adamts9, Rbpj, Mtor, Zfpm2, Robo1, Efna1, Notch2, Tgfb2, Rhoa, Dll4, Emilin1, Jag1, Lrp1, Gata4, Tbx5, Dchs1, Fam114a1, Pitx2, Tie1, Mef2c, Axin2,
Ccn1, Zfpm1, Rb1, Lix1l, Olfm1, Nos3, Slit3, Fgfrl1

Identifier: GO:0003170
Synonyms: cardiac valve development
Parent terms: is a animal gross anatomical part developmental process; part of heart development
Child terms with annotated genes: atrioventricular valve development (34); sinoatrial valve development (2); coronary sinus valve development (1); heart valve morphogenesis (57); semi-lunar valve development (42); cell proliferation involved in heart valve development (1)
